# Met/MET

Organism: Homo sapiens
Source: PTMsigDB
Category: kinase substrate sites curated by PhosphoSitePlus

Substrates and sites (12):
- FIS1 (fission, mitochondrial 1): Y38
- GSK3B (glycogen synthase kinase 3 beta): Y56
- INSR (insulin receptor): Y1185
- IQGAP1 (IQ motif containing GTPase activating protein 1): Y1510
- IRS1 (insulin receptor substrate 1): Y612; Y896
- MET (MET proto-oncogene, receptor tyrosine kinase): Y1349; Y1365; Y1230; Y1356; Y1234; Y1235
- MST1R (macrophage stimulating 1 receptor): Y1353; Y1360; Y1238; Y1239
- PARP1 (poly(ADP-ribose) polymerase 1): Y907
- PBK (PDZ binding kinase): Y74
- PTK2 (protein tyrosine kinase 2): Y925; Y577; Y407; Y5; Y397; Y861; Y194; Y576
- RHOA (ras homolog family member A): Y42
- SHC1 (SHC adaptor protein 1): Y427
